Phenotype: normal histone H3-K9 trimethylation at centromere outer repeat during vegetative growth
Species: Schizosaccharomyces pombe
Database: PomBase single-locus phenotype annotations
Description: A cellular process phenotype observed in the vegetative growth phase of the life cycle in which the trimethylation of lysine at position 9 of histone H3 at the centromere outer repeat is normal (i.e. indistinguishable from wild type).
Identifier: FYPO:0008199
Parent terms: is a normal histone H3-K9 methylation at centromere during vegetative growth

Genes whose perturbation gives this phenotype (2):
- dpb4 (DNA polymerase epsilon subunit Dpb4): dpb4delta (deletion, Chromatin immunoprecipitation experiment) PMID:38479839
- rpb2 (DNA-directed RNA polymerase II subunit Rpb2): rpb2-N44S (amino_acid_mutation, Not assayed or wild type, Chromatin immunoprecipitation experiment) PMID:41316862
